Compound: PD177891
Species: Homo sapiens
Database: Probes & Drugs

Targets (6):
- ADRA1A (adrenoceptor alpha 1A): biochemical pActivity 4.62
- ADRA1D (adrenoceptor alpha 1D): biochemical pActivity 4.62
- ADRA1B (adrenoceptor alpha 1B): biochemical pActivity 4.62
- ADRA2C (adrenoceptor alpha 2C): cellular pActivity 6.4
- ADRA2B (adrenoceptor alpha 2B): cellular pActivity 6.19
- ADRA2A (adrenoceptor alpha 2A): cellular pActivity 7.12
